Organism: Homo sapiens
Source: Enrichr library UK Biobank GWAS v1
Set type: genes mapped to variants associated with a trait
Resource: https://www.ukbiobank.ac.uk/tag/gwas/

Genes (160):
GALNT2, MSX1, KHDRBS2, CPE, NAV2, SLC22A23, HS3ST2, PTPRN2, CTNND2, F2R, CRYBA4, CPZ, CSRNP1, LRRC8C, CPNE4, CAPZB, TCF7L1, UBR3, TAF1L, ACTRT1, COPS8, CHODL, KLF7, HMGB4, ITPR2,
A1CF, PCSK5, PHLPP1, KATNAL1, FAM9C, PRR20A, EFNB2, GRB10, SULT1C3, ABCB1, ADGRA3, AMN, FAM133A, TMEM17, GULP1, KIF16B, OLIG1, PRKCE, CPEB4, CD28, TRA2B, FOXA2, UBXN2B, LDB2, SDK1,
LINC02872, FCGBP, HMGB3, SH3D19, CT83, ZNF157, ST8SIA6, CCDC54, MID1IP1, GALNT15, PTK2B, KAZN, KIAA1755, SPTLC3, DNAH6, DMAC1, IL17RE, HDAC8, HSD17B4, HTR3E, VCX3A, PDP1, NR4A2, SYT1, SERPINB7,
JARID2, HAO1, WDR72, FOXO1, PCCA, RFX7, HECW1, SYNJ2, DAB1, MTRNR2L4, ATP8A2, SIX2, SHTN1, NUPR2, RAPGEF2, LRRN3, ITK, UTRN, ADARB2, ANO3, AKR1E2, C5orf58, MMP16, MRPS30, SYNE1,
RNF213, MED13L, EXOC6B, SORCS3, CA10, SPANXN1, WDPCP, DIPK2A, TCF12, EFCAB11, CAMK2B, ZSWIM6, LMO4, LCORL, CDC73, FAN1, FSCB, WRN, SORCS1, SMG9, ARVCF, ZNF469, GRID1, GRIN2A, DUSP10,
SGCZ, MCHR2, ATP6V1C1, EPB41L3, SHISA7, CPXCR1, STK3, OR10G2, ACTR2, SERINC2, WIPI2, THYN1, RAD51B, EIF2A, RPL7, PTCD3, PRR16, APLF, PSD3, LRRTM4, AUTS2, AKR1D1, SMC1A, REEP5, APOBEC1,
SPNS2, LINC02907, MBOAT2, ACAT1, FAM13B, TBC1D9, FRK, PHF8, PDS5A, GRIA4

Gene set: Age cataract diagnosed 4700 raw
